Organism: Mus musculus
Source: miEAA, GO Annotations indirect mature

microRNAs (43):
mmu-let-7b-5p, mmu-miR-1187, mmu-miR-1195, mmu-miR-1198-5p, mmu-miR-1199-5p, mmu-miR-139-5p, mmu-miR-149-5p, mmu-miR-15a-5p, mmu-miR-184-3p, mmu-miR-190a-5p, mmu-miR-1943-5p, mmu-miR-1b-5p, mmu-miR-297b-3p, mmu-miR-3082-5p, mmu-miR-3089-5p, mmu-miR-325-3p, mmu-miR-340-5p, mmu-miR-362-5p, mmu-miR-363-5p, mmu-miR-425-5p, mmu-miR-466a-3p, mmu-miR-466a-5p, mmu-miR-466b-3p, mmu-miR-466c-3p, mmu-miR-466d-3p,
mmu-miR-466d-5p, mmu-miR-466e-3p, mmu-miR-466e-5p, mmu-miR-466i-5p, mmu-miR-466k, mmu-miR-466l-5p, mmu-miR-466m-3p, mmu-miR-466n-5p, mmu-miR-466o-3p, mmu-miR-466p-3p, mmu-miR-466p-5p, mmu-miR-467g, mmu-miR-511-3p, mmu-miR-5125, mmu-miR-5135, mmu-miR-665-3p, mmu-miR-876-5p, mmu-miR-883a-5p

microRNA set: neuronal ribonucleoprotein granule (GO:0071598)
